GO term: mitochondrial ADP transmembrane transport
Species: Schizosaccharomyces pombe
Database: Gene Ontology annotations
Description: The process in which ADP is transported across a mitochondrial membrane, into or out of the mitochondrion.
Identifier: GO:0140021
Parent terms: is a ADP transport; is a purine-containing compound transmembrane transport; is a nucleotide transmembrane transport
Aspect: biological process
Evidence codes: IEA electronic annotation; IGI genetic interaction

Genes annotated directly (1):
- anc1 (ATP:ADP antiporter Anc1): involved in, IGI with UniProtKB:P04710 PMID:8675018; IEA
